GOBP_NON_CANONICAL_INFLAMMASOME_COMPLEX_ASSEMBLY
Mus musculus, MSigDB 2026.2.Mm, GO biological process

non-canonical inflammasome complex assembly

Exact source: GO:0160075

Members (7):
- Gbp2b (guanylate binding protein 2b)
- Casp4 (caspase 4, apoptosis-related cysteine peptidase)
- Nr4a1 (nuclear receptor subfamily 4, group A, member 1)
- Pim1 (Pim1, proto-oncogene, serine/threonine kinase)
- Sfn (stratifin)
- Ogt (O-linked N-acetylglucosamine (GlcNAc) transferase (UDP-N-acetylglucosamine:polypeptide-N-acetylglucosaminyl transferase))
- Irgm2 (immunity-related GTPase family M member 2)
